# Abnormal Adaptive Immunity MP:0002420

Organism: Mus musculus
Source: Enrichr library MGI Mammalian Phenotype Level 4 2024
Set type: genes associated with a phenotype
Resource: http://www.informatics.jax.org/

Genes (15):
Tff2, Aire, Tlr6, Myd88, Bcl6, Dusp10, C3ar1, Nos2, Cr2, Lgmn, Plcl2, Nlrp10, Cd40lg, Klhl6, Ifng
